Relations of Saccharomyces cerevisiae PEX19 in curated interaction databases, through Pathway Commons

PEX19 interacts with ANT1 (BioGRID) [PMID 19451657]; CCR4 (BioGRID) [PMID 29158339]; PEX10 (BioGRID) [PMID 12876220]; PEX12 (BioGRID) [PMID 12876220, 19451657]; PEX13 (IntAct/BioGRID) [PMID 12876220, 15133130, 15798189, 18467557, 19451657]; PEX14 (IntAct/BioGRID) [PMID 12876220, 18467557]; PEX2 (BioGRID) [PMID 12876220]; PEX3 (IntAct/BioGRID) [PMID 9418908, 11283351, 19017643, 19451657, 19948495, 22643220]; PEX5 (BioGRID) [PMID 12876220].